Set: PMC10741130__F6
Species: Homo sapiens
Database: Harmonizome dataset PFOCR Pathway Figure Associations 2024
Description: Oleocanthal, an Antioxidant Phenolic Compound in Extra Virgin Olive Oil (EVOO): A Comprehensive Systematic Review of Its Potential in Inflammation and Cancer (Pathway Figure Optical Character Recognition, )
Study: PMC10741130
Link: https://pfocr.wikipathways.org/figures/PMC10741130__F6.html
Set type: pathway
Association: protein-pathway associations extracted from figures in published literature
Measurement: association by literature curation

Genes (9):
- CDH1 (cadherin 1)
- MDM2 (MDM2 proto-oncogene)
- CCND1 (cyclin D1)
- BAD (BCL2 associated agonist of cell death)
- HGF (hepatocyte growth factor)
- CASP9 (caspase 9)
- TSC2 (TSC complex subunit 2)
- EIF4E (eukaryotic translation initiation factor 4E)
- TSC1 (TSC complex subunit 1)
